ZNF445 (zinc finger protein 445)
Homo sapiens, ChEA3 tissue library, brain

Content: genes co-expressed with the factor in samples of this tissue

Co-expressed genes (300):
KYNU, FAM241A, KLRD1, ATXN3, CFLAR, SZT2, KIAA1328, FSIP2, NOPCHAP1, CCDC125, BLOC1S6, ADAM32, SMG1, FRK, RPAP2, PCDHA4, ZC3H11D, TIGD1, ACOT11, ODF2L, FAM228B, TMEM45A, WDPCP, HLA-DQA1, TMEM212,
ERVW-1, KPNA5, CLN5, CFAP69, XAF1, PTPRS, B4GALNT2, KIF21B, FBXO15, ZNF471, MIPOL1, TTN, RP11-536C10.3, INTU, SULT1B1, AL023806.1, ADAMTSL3, UBR4, ATP9B, REL, CSPG4P12, TBC1D8B, DNAJC10, ASTN2, MYLK3,
ZSCAN30, MORC4, NEDD4, WTIP, SFT2D2, SHISA9, SYN3, AKR1B15, AP000769.1, GOLGA8B, HTN1, TTC3, WASH5P, CYB5R4, TOGARAM2, DDX17, GADL1, SOD2, TMEM182, ATP10B, NAV3, CCDC144A, ZNF532, CFAP54, RP11-124L9.2,
NSD3, CEP170, HERC1, CHD6, PLEKHA5, CCDC57, ASB3, KIDINS220, ANKRD36C, RASEF, NBEA, C4BPB, RP11-216M21.1, SMG1P3, SCN3A, FCRL5, SPTLC3, SHPRH, TCAF2, ZNF382, ABCA9, PNISR, AFDN, CYSLTR1, YLPM1,
SLC4A8, IMPDH1P11, MAGI2, MYEF2, NFAT5, TPH2, NF1, CYP3A5, PGAP1, DNM1P51, ANKRD36, TANC2, KCNE4, C2CD3, ANKRD30BL, ARL10, TNRC18P1, CHD2, GOLGA8A, ANKRD36B, CCSER1, FLRT2, HELB, KRTAP5-1, PARP15,
AL596220.1, AFF4, KALRN, HYDIN2, NAV2, GALR1, UBN2, PUS7L, MACF1, BDP1, ZNF638, HNRNPA1P54, GRM7, SBF1P1, TNRC6B, OPHN1, CCDC144BP, MEIS2, CACNA1C, USP17L2, UBR5, OGT, RGPD5, TARBP1, SMG1P1,
LRRK1, RP11-797H7.1, KMT2E, PCNT, ABCA6, ARHGAP15, ALMS1, REXO1L1P, CTD-2146O16.1, MBD5, SLC22A24, RP11-749H20.3, ZBTB37, TRAPPC3L, PHC3, IGSF9B, MPV17L, DLG5, BIRC6, TRIO, AC026369.1, CPLANE1, DMD, CCDC88A, BMS1P1,
CLASP1, ARIH1, RP1-130L23.1, ARID1B, CSMD3, CSMD2, CSMD1, PCLO, RP11-455G16.1, SRD5A1, CDHR5, FNBP1L, PEAK1, TAOK1, KIAA1549, AVL9, FARP1, UNC79, CCDC180, USP17L11, ATM, ZNF562, CTD-2554C21.2, TET2, SRGAP3,
NPIPB5, USP33, UNC80, PANK3, POLR2J3, KMT2D, L3MBTL1, ZNF519, STARD9, ARMCX4, VPS13B, OGA, XKR4, NTRK3, LRP8, ANKRD36BP2, MCF2L2, ABCC9, CELSR3, CCDC30, CCDC122, SNX18P8, MTRFR, KIF1B, KLF8,
APOL4, HECTD4, DPYSL3, PKD1P6, KMT2C, DCHS1, IGFL4, MAB21L3, RBM5, RNF213, KCNK6, NR2C2, FAM153B, SLC14A2, MTUS2, MYORG, DPY19L2P2, SNX18P4, SLC22A8, CH17-472G23.4, UGGT2, AC008072.1, ZNF609, RBM33, SETD5,
RAPGEF6, LST1, MPDZ, CHD9, WSB1, ERC2, SPAG9, AGO3, FER, RP13-36G14.3, ZNF891, SPATA6L, RP11-10G15.4, MAGI1, CACNA1B, ALPK1, NCAM1, SLFN12L, DENND3, RBFOX2, FTO, RPS6KA5, USP17L24, USP17L25, USP17L26,
CATSPER2, ZMYM2, ROBO2, CAPS2, HACE1, ZDBF2, TNIK, RP11-206L10.2, BAZ2B, OLA1P3, ZNF793, MAPK8, XPR1, SBF2, PPIP5K2, HLA-V, DPY19L2P1, DYNC1H1, RP5-926E3.1, AC009299.4, MUC6, LRRC7, VPS13C, PKNOX2, POGZ
